Set: GOBP_POSITIVE_REGULATION_OF_MYOTUBE_DIFFERENTIATION
Species: Homo sapiens
Database: MSigDB 2026.2.Hs, GO biological process
Description: positive regulation of myotube differentiation
Exact source: GO:0010831

Members (14):
ATP11A, MIR133A1, RBM24, CYP26B1, MAPK14, TBX1, MIR133B, SMYD1, PIEZO1, MYOG, MAML1, MIR1-1, MIR206, MMP14
